Organism: Homo sapiens
Source: Enrichr library Orphanet Augmented 2021
Set type: genes associated with a disease
Resource: http://www.orphadata.org/

Genes (106):
- ACTR5 (actin related protein 5)
- ADPRM (ADP-ribose/CDP-alcohol diphosphatase, manganese dependent)
- ALKBH8 (alkB homolog 8, tRNA methyltransferase)
- ATRIP (ATR interacting protein)
- BMS1P4 (BMS1 pseudogene 4)
- BORA (BORA aurora kinase A activator)
- BRPF1 (bromodomain and PHD finger containing 1)
- C5orf34 (chromosome 5 open reading frame 34)
- CCDC134 (coiled-coil domain containing 134)
- CDK5RAP1 (CDK5RAP1 mitochondrial tRNA methylthiotransferase)
- CNPY4 (canopy FGF signaling regulator 4)
- DBR1 (debranching RNA lariats 1)
- DDB2 (damage specific DNA binding protein 2)
- DDX12P (DEAD/H-box helicase 12, pseudogene)
- DDX20 (DEAD-box helicase 20)
- DDX31 (DEAD-box helicase 31)
- DDX5 (DEAD-box helicase 5)
- DDX55 (DEAD-box helicase 55)
- EDRF1 (erythroid differentiation regulatory factor 1)
- ERCC2 (ERCC excision repair 2, TFIIH core complex helicase subunit)
- ERCC3 (ERCC excision repair 3, TFIIH core complex helicase subunit)
- ERCC4 (ERCC excision repair 4, endonuclease catalytic subunit)
- ERCC5 (ERCC excision repair 5, endonuclease)
- ERCC8 (ERCC excision repair 8, CSA ubiquitin ligase complex subunit)
- ETAA1 (ETAA1 activator of ATR kinase)
- EXOSC8 (exosome component 8)
- EXOSC9 (exosome component 9)
- FANCG (FA complementation group G)
- FDXACB1 (ferredoxin-fold anticodon binding domain containing 1)
- FTSJ3 (FtsJ RNA 2'-O-methyltransferase 3)
- GLUD1P3 (glutamate dehydrogenase 1 pseudogene 3)
- GORAB (golgin, RAB6 interacting)
- HNRNPA1L2 (heterogeneous nuclear ribonucleoprotein A1 like 2)
- HNRNPCP1 (heterogeneous nuclear ribonucleoprotein C pseudogene 1)
- HSF2 (heat shock transcription factor 2)
- HSPA14 (heat shock protein family A (Hsp70) member 14)
- IQCB1 (IQ motif containing B1)
- KRI1 (KRI1 homolog)
- KRT8P33 (keratin 8 pseudogene 33)
- LBHD1 (LBH domain containing 1)
- LIG1 (DNA ligase 1)
- LTV1 (LTV1 ribosome biogenesis factor)
- MED1 (mediator complex subunit 1)
- MED23 (mediator complex subunit 23)
- MRE11 (MRE11 double strand break repair nuclease)
- MRPS31P4 (mitochondrial ribosomal protein S31 pseudogene 4)
- MSTO2P (misato family member 2, pseudogene)
- MTRF1 (mitochondrial translation release factor 1)
- MUTYH (mutY DNA glycosylase)
- NAT10 (N-acetyltransferase 10)
- NOL8 (nucleolar protein 8)
- NOP14 (NOP14 nucleolar protein)
- NOP2 (NOP2 nucleolar protein)
- NUDT13 (nudix hydrolase 13)
- NUDT17 (nudix hydrolase 17)
- OSGEPL1 (O-sialoglycoprotein endopeptidase like 1)
- PALB2 (partner and localizer of BRCA2)
- PHB1P9 (PHB1 pseudogene 9)
- PINX1 (PIN2 (TERF1) interacting telomerase inhibitor 1)
- PMS2 (PMS1 homolog 2, mismatch repair system component)
- PMS2P1 (PMS1 homolog 2, mismatch repair system component pseudogene 1)
- PMS2P3 (PMS1 homolog 2, mismatch repair system component pseudogene 3)
- POC5 (POC5 centriolar protein)
- POLG2 (DNA polymerase gamma 2, accessory subunit)
- POLH (DNA polymerase eta)
- POLR1E (RNA polymerase I subunit E)
- PPWD1 (peptidylprolyl isomerase domain and WD repeat containing 1)
- PRMT9 (protein arginine methyltransferase 9)
- RAD17 (RAD17 checkpoint clamp loader component)
- RAD51B (RAD51 paralog B)
- RBL1 (RB transcriptional corepressor like 1)
- RBM45 (RNA binding motif protein 45)
- RFC4 (replication factor C subunit 4)
- RFXAP (regulatory factor X associated protein)
- RIOK1 (RIO kinase 1)
- RRP1B (ribosomal RNA processing 1B)
- SAAL1 (serum amyloid A like 1)
- SF3B1 (splicing factor 3b subunit 1)
- SLC7A6 (solute carrier family 7 member 6)
- SLC7A6OS (solute carrier family 7 member 6 opposite strand)
- STAG3L1 (STAG3 cohesin complex component like 1 (pseudogene))
- TAF1A (TATA-box binding protein associated factor, RNA polymerase I subunit A)
- TAF5 (TATA-box binding protein associated factor 5)
- TBP (TATA-box binding protein)
- TDP1 (tyrosyl-DNA phosphodiesterase 1)
- TFB1M (transcription factor B1, mitochondrial)
- TOE1 (target of EGR1, exonuclease)
- TOP3B (DNA topoisomerase III beta)
- TRMT61B (tRNA methyltransferase 61B)
- TSSK4 (testis specific serine kinase 4)
- TTF1 (transcription termination factor 1)
- TYW1 (tRNA-yW synthesizing protein 1 homolog)
- UTP14A (UTP14A small subunit processome component)
- VPS33B (VPS33B late endosome and lysosome associated)
- WDR53 (WD repeat domain 53)
- XPA (XPA, DNA damage recognition and repair factor)
- XPC (XPC complex subunit, DNA damage recognition and repair factor)
- ZBTB24 (zinc finger and BTB domain containing 24)
- ZBTB49 (zinc finger and BTB domain containing 49)
- ZCCHC4 (zinc finger CCHC-type containing 4)
- ZKSCAN4 (zinc finger with KRAB and SCAN domains 4)
- ZNF180 (zinc finger protein 180)
- ZNF337 (zinc finger protein 337)
- ZNF79 (zinc finger protein 79)
- ZNF852 (zinc finger protein 852)
- ZSCAN32 (zinc finger and SCAN domain containing 32)

Gene set: Xeroderma pigmentosum ORPHA:910
